# Johnston organ neuron

Organism: Drosophila melanogaster
Source: Alliance of Genome Resources curated wild-type expression

Scolopidial (mechanosensory) neuron of Johnston's organ (JO). Its axon innervates the ipsilateral antennal mechanosensory and motor center (AMMC). A small number of fibers also innervate the contralateral AMMC via the commissure of JON. Subset of JO neurons extend into the ventral region of the ventrolateral protocerebrum and posterior part of the subesophageal ganglion. They are cholinergic and a subset are glutamatergic (Ishikawa et al., 2017).

Genes expressed here (27):
- Ir25a (Ionotropic receptor 25a): (adult stage, immunohistochemistry) PMID:26580016; (adult stage, in situ reporter) PMID:26580016
- Gr28b (Gustatory receptor 28b): (adult stage, in situ reporter) PMID:18067151
- nocte (no circadian temperature entrainment): (adult stage, in situ reporter) PMID:26580016
- Dnaaf4 (Dynein axonemal assembly factor 4): (adult stage, in situ reporter) PMID:22939627; (pupal stage, in situ reporter) PMID:35873488
- yuri (yuri gagarin): (adult stage, in situ reporter) PMID:17299758
- Dnaaf6 (Dynein axonemal assembly factor 6): (pupal stage, in situ reporter) PMID:35873488
- Dhc93AB (Dynein heavy chain at 93AB): (adult stage, in situ reporter) PMID:22939627
- nompC (no mechanoreceptor potential C): (adult stage, in situ reporter) PMID:20696376; (adult stage, in situ reporter) PMID:19666538; 1 more
- Dnai2 (dynein, axonemal, intermediate chain 2): (adult stage, in situ reporter) PMID:26608786
- iav (inactive): (adult stage, in situ reporter) PMID:19666538
- sosie (sosie): (adult stage, in situ reporter) PMID:22939627
- Atpalpha (Na pump alpha subunit): (adult stage, immunohistochemistry) PMID:23248276
- Eaat2 (Excitatory amino acid transporter 2): (adult stage, in situ reporter) PMID:21484805
- pain (painless): (adult stage, in situ reporter) PMID:19666538
- Root (Rootletin): (adult stage, immunohistochemistry) PMID:26483560
- nan (nanchung): (adult stage, in situ reporter) PMID:12819662; (pupal stage, in situ reporter) PMID:20543979; 1 more
- fru (fruitless): (adult stage, in situ reporter) PMID:15959468
- Klp68D (Kinesin-like protein at 68D): (adult stage, in situ reporter) PMID:22939627
- tilB (touch insensitive larva B): (embryonic stage, in situ reporter) PMID:20215474
- tous (testes of unusual size): (adult stage, in situ reporter) PMID:22939627
- Oseg5 (Outer segment 5): (adult stage, in situ reporter) PMID:15137945
- Piezo (piezo): (adult stage, in situ reporter) PMID:22343891
- Dnah3 (dynein, axonemal, heavy chain 3): (adult stage, in situ reporter) PMID:26608786
- Ubr3 (Ubr3 ubiquitin ligase): (pupal stage, immunohistochemistry) PMID:27331610
- Zmynd10 (Zinc finger MYND-type containing 10): (adult stage, in situ reporter) PMID:22939627
- hmw (hemingway): (pupal stage, in situ reporter) PMID:24554765
- CG9313 (uncharacterized protein): (adult stage, in situ reporter) PMID:22939627

Further genes annotated to more specific terms (2):
Ugt36D1, ph-p

Identifier: FBbt:00100000
Synonyms: Johnston's organ neuron; JON
Parent terms: is a adult antennal sensory neuron; is a adult cholinergic neuron; is a adult chordotonal neuron
Child terms with annotated genes: zone A Johnston organ neuron (2); zone B Johnston organ neuron (3); zone C Johnston organ neuron (2); zone E Johnston organ neuron (2); Johnston organ neuron activated by antennal displacement (2)
